# Monocyte, Cerebrospinal fluid

Organism: Homo sapiens
Source: CellMarker 2.0
Tissue: Cerebrospinal fluid
Condition: normal

Marker genes (3):
- FCGR3A (Fc gamma receptor IIIa): reported as CD16; experiment (PMID 34363013, 34504491)
- CD14 (CD14 molecule): experiment (PMID 34363013)
- MS4A7 (membrane spanning 4-domains A7): experiment (PMID 34504491)

Cell Ontology: CL:0000576
Papers: Cerebrospinal fluid flow cytometry distinguishes psychosis spectrum disorders from differential diagnoses. Molecular psychiatry 2021 (PMID 34363013) | The Role of Hemoglobin Subunit Delta in the Immunopathy of Multiple Sclerosis: Mitochondria Matters. Frontiers in immunology 2021 (PMID 34504491)
